# dilated cardiomyopathy 1II

Organism: Danio rerio
Source: Alliance of Genome Resources disease annotations
Evidence codes: IEA electronic annotation

A dilated cardiomyopathy that has material basis in mutation in the CRYAB gene on chromosome 11q23.

Associated genes (2):
- cryaba (crystallin, alpha B, a): implicated via orthology, IEA based on CRYAB (Hsa)
- cryabb (crystallin, alpha B, b): implicated via orthology, IEA based on CRYAB (Hsa)

Identifier: DOID:0110450
Synonyms: CMD1II
Parent terms: is a autosomal dominant disease; is a dilated cardiomyopathy
